# P00039 Metabotropic glutamate receptor group III pathway

Organism: Homo sapiens
Source: miEAA, miRWalk Pathways mature

microRNAs (60):
- hsa-miR-101-3p
- hsa-let-7e-5p
- hsa-miR-27b-3p
- hsa-let-7b-5p
- hsa-miR-192-5p
- hsa-miR-335-5p
- hsa-miR-27a-3p
- hsa-miR-29c-3p
- hsa-miR-484
- hsa-miR-1-3p
- hsa-miR-22-3p
- hsa-miR-589-3p
- hsa-miR-93-5p
- hsa-miR-130b-3p
- hsa-miR-106a-5p
- hsa-miR-181a-5p
- hsa-miR-324-3p
- hsa-miR-425-5p
- hsa-miR-21-5p
- hsa-miR-1260b
- hsa-miR-100-5p
- hsa-miR-197-3p
- hsa-miR-18a-3p
- hsa-miR-196b-5p
- hsa-miR-26b-5p
- hsa-miR-186-5p
- hsa-miR-18b-5p
- hsa-miR-769-3p
- hsa-miR-96-5p
- hsa-miR-590-3p
- hsa-miR-375-3p
- hsa-miR-92b-3p
- hsa-miR-128-3p
- hsa-miR-744-5p
- hsa-miR-181b-5p
- hsa-miR-505-3p
- hsa-miR-103a-3p
- hsa-miR-16-5p
- hsa-miR-34a-5p
- hsa-miR-215-5p
- hsa-miR-30a-5p
- hsa-miR-19b-3p
- hsa-miR-204-5p
- hsa-miR-423-5p
- hsa-miR-330-5p
- hsa-miR-1296-5p
- hsa-miR-324-5p
- hsa-miR-125b-5p
- hsa-miR-331-3p
- hsa-miR-23a-3p
- hsa-miR-155-5p
- hsa-miR-196a-5p
- hsa-miR-7-5p
- hsa-miR-17-5p
- hsa-miR-365a-3p
- hsa-miR-124-3p
- hsa-miR-193b-3p
- hsa-miR-98-5p
- hsa-miR-25-3p
- hsa-miR-148a-3p
